Organism: Homo sapiens
Source: miEAA, NPInter mature

microRNAs (37):
hsa-miR-1193, hsa-miR-1265, hsa-miR-1289, hsa-miR-1301-3p, hsa-miR-130a-3p, hsa-miR-149-3p, hsa-miR-188-3p, hsa-miR-18a-3p, hsa-miR-1914-3p, hsa-miR-19a-3p, hsa-miR-19b-1-5p, hsa-miR-23a-3p, hsa-miR-23b-3p, hsa-miR-29a-3p, hsa-miR-29b-2-5p, hsa-miR-29c-3p, hsa-miR-3065-3p, hsa-miR-3176, hsa-miR-3198, hsa-miR-320e, hsa-miR-326, hsa-miR-330-3p, hsa-miR-342-3p, hsa-miR-361-3p, hsa-miR-377-3p,
hsa-miR-4254, hsa-miR-4309, hsa-miR-589-3p, hsa-miR-593-3p, hsa-miR-597-5p, hsa-miR-603, hsa-miR-605-5p, hsa-miR-608, hsa-miR-623, hsa-miR-637, hsa-miR-760, hsa-miR-92a-2-5p

microRNA set: EPHB3
